Organism: Homo sapiens
Source: Harmonizome dataset PFOCR Pathway Figure Associations 2023
Set type: pathway

Genes (8):
- GSK3B (glycogen synthase kinase 3 beta)
- PSEN1 (presenilin 1)
- TSC1 (TSC complex subunit 1)
- HTT (huntingtin)
- MTOR (mechanistic target of rapamycin kinase)
- TSC2 (TSC complex subunit 2)
- IGF1 (insulin like growth factor 1)
- APP (amyloid beta precursor protein)

Gene set: PMC3206090__F5
Convergent pathogenic pathways in Alzheimer's and Huntington disease: Shared targets for drug development (Pathway Figure Optical Character Recognition, )
Study: PMC3206090
Link: https://pfocr.wikipathways.org/figures/PMC3206090__F5.html
